telomere cap complex
Schizosaccharomyces pombe, Gene Ontology annotations

A complex of DNA and protein located at the end of a linear chromosome that protects and stabilizes a linear chromosome.

Identifier: GO:0000782
Parent terms: is a protein-DNA complex; part of chromosome, telomeric repeat region
Child terms with annotated genes: nuclear telomere cap complex (8)
Aspect: cellular component
Evidence codes: IDA direct assay

Genes annotated directly (5):
- tpz1 (telomere-protecting protein): part of, IDA PMID:24925530
- ten1 (telomere cap complex subunit Ten1): part of, IDA PMID:24925530
- ccq1 (shelterin complex HEAT repeat subunit Ccq1): part of, IDA PMID:24925530
- pot1 (shelterin complex subunit Pot1): part of, IDA PMID:24925530
- stn1 (telomere cap complex subunit Stn1): part of, IDA PMID:24925530

Further genes annotated to more specific terms (3):
taz1 rap1 poz1
